APOA1 (Homo sapiens): relations recorded in curated interaction databases

APOA1 interacts with ABCA1 (IntAct/BioGRID/HPRD) [PMID 12084722, 27017521, 30458687]; ABCA13 (BioGRID) [PMID 11162594]; ABCA6 (IntAct/BioGRID) [PMID 15174051]; ACP3 (HPRD) [PMID 15174051]; ACSL3 (IntAct) [PMID 33060197]; ADCY9 (IntAct) [PMID 33845483]; ADGRG2 (HPRD) [PMID 15174051]; ADRA1B (HPRD) [PMID 15174051]; AGA (HPRD) [PMID 15174051]; AGPAT1 (BioGRID/HPRD) [PMID 15174051, 33961781]; AHSG (HPRD) [PMID 15174051]; AKT2 (BioGRID) [PMID 21988832]; ALB (IntAct/BioGRID/HPRD) [PMID 15174051]; ALDH2 (IntAct/BioGRID) [PMID 26186194, 28514442, 33961781]; AMIGO2 (IntAct) [PMID 33845483]; AMPD3 (HPRD) [PMID 15174051]; AP1M1 (HPRD) [PMID 15174051]; AP4E1 (HPRD) [PMID 15174051]; APOA2 (BioGRID/HPRD) [PMID 3104518, 10722751, 15174051, 24981860]; APOA4 (HPRD) [PMID 15174051]; APOB (IntAct/BioGRID/HPRD) [PMID 7592581, 19164805, 28183703]; APOC1 (IntAct/BioGRID/HPRD) [PMID 11991719, 15174051]; APOC2 (BioGRID/HPRD) [PMID 15174051, 24981860]; APOC3 (IntAct/BioGRID/HPRD) [PMID 15174051]; APOD (BioGRID) [PMID 3104518].
APOA1 interacts with APOE (HPRD) [PMID 15174051]; APOF (BioGRID/HPRD) [PMID 6816269]; APOL1 (BioGRID/HPRD) [PMID 9325276, 15174051]; APP (IntAct/BioGRID) [PMID 7802646, 9855622, 11297421, 21832049, 32814053]; ASXL1 (BioGRID) [PMID 36180891]; ASXL2 (BioGRID) [PMID 36180891]; ASXL3 (BioGRID) [PMID 36180891]; ATF1 (BIND) [PMID 15806162]; ATF2 (BIND) [PMID 15546613]; ATM (HPRD) [PMID 15174051]; ATP4A (BioGRID) [PMID 17255364]; ATP5F1B (HPRD) [PMID 2687158]; ATP6V1B1 (IntAct) [PMID 33845483]; B4GALT1 (IntAct) [PMID 33845483]; BAG5 (IntAct) [PMID 33845483]; BAZ1B (HPRD) [PMID 15174051]; BBC3 (HPRD) [PMID 15174051]; BCL3 (BIND) [PMID 15829968]; BMPR1A (IntAct) [PMID 33845483]; BRAP (IntAct/BioGRID) [PMID 25820252]; C1QA (IntAct/BioGRID/HPRD) [PMID 15174051]; C1QBP (IntAct) [PMID 28565870]; C1QC (IntAct/BioGRID/HPRD) [PMID 15174051]; C3 (HPRD) [PMID 15174051]; CABLES1 (HPRD) [PMID 15174051].
APOA1 interacts with CAMTA1 (HPRD) [PMID 15174051]; CCDC6 (BioGRID) [PMID 35384245]; CCR1 (BioGRID) [PMID 33961781]; CD40LG (BioGRID) [PMID 10085035]; CD81 (IntAct/BioGRID) [PMID 30024968, 32900848]; CDC45 (HPRD) [PMID 15174051]; CDCP1 (HPRD) [PMID 15174051]; CDK11A (IntAct/BioGRID) [PMID 32707033]; CEMIP2 (IntAct) [PMID 33845483]; CEP44 (HPRD) [PMID 15174051]; CETP (HPRD) [PMID 9305883]; CFB (HPRD) [PMID 15174051]; CFD (HPRD) [PMID 15174051]; CFH (HPRD) [PMID 15174051]; CFHR1 (HPRD) [PMID 8663389]; CHKB (HPRD) [PMID 15174051]; CHUK (BIND) [PMID 15494311, 15808510]; CIR1 (BioGRID) [PMID 33961781]; CLCA2 (HPRD) [PMID 15174051]; CLCC1 (IntAct) [PMID 33060197, 33845483]; CLEC4G (IntAct/BioGRID) [PMID 18230642, 18624398]; CLU (IntAct/BioGRID/HPRD) [PMID 15174051]; CMTM5 (IntAct/BioGRID) [PMID 25416956, 25910212, 32296183]; CNMD (IntAct/BioGRID/HPRD) [PMID 15174051]; CNOT1 (HPRD) [PMID 15174051].
APOA1 interacts with CP (IntAct/BioGRID/HPRD) [PMID 15174051]; CRB1 (HPRD) [PMID 15174051]; CREB1 (BIND) [PMID 15806162]; CREBBP (BIND) [PMID 15808510]; CROT (HPRD) [PMID 15174051]; CST3 (HPRD) [PMID 15174051]; CTNNB1 (BIND) [PMID 15592430, 15829968]; CTR9 (HPRD) [PMID 15174051]; CTSL (IntAct/BioGRID/HPRD) [PMID 15174051]; CUL7 (BioGRID) [PMID 31343991]; DCD (HPRD) [PMID 15174051]; DDR1 (IntAct) [PMID 33845483]; DDX19B (IntAct/BioGRID) [PMID 26186194, 28514442]; DDX31 (IntAct/BioGRID) [PMID 28514442, 33961781]; DDX39B (BioGRID) [PMID 32989256]; DERL1 (HPRD) [PMID 15174051]; DGAT1 (BioGRID) [PMID 3104518]; DGKG (HPRD) [PMID 15174051]; DICER1 (HPRD) [PMID 15174051]; DLG1 (IntAct) [PMID 33845483]; DMD (HPRD) [PMID 15174051]; DNTT (IntAct/BioGRID/HPRD) [PMID 15174051]; DTWD1 (BioGRID) [PMID 33961781]; E2F1 (BIND) [PMID 11799067, 15574337]; E2F2 (BIND) [PMID 15574337].
APOA1 interacts with E2F3 (BIND) [PMID 15574337]; E2F4 (BIND) [PMID 11799067, 15525513, 15782160]; EEA1 (IntAct) [PMID 33845483]; EGFL8 (BioGRID) [PMID 33961781]; ELK1 (BIND) [PMID 15806162]; EP300 (BIND) [PMID 15494311]; EPHA2 (IntAct) [PMID 33845483]; ERBB2 (BIND) [PMID 15380516]; ERCC3 (BIND) [PMID 15893730]; ERVK-10 (IntAct/BioGRID) [PMID 15174051]; ESR1 (BIND) [PMID 15808510]; ESR2 (BioGRID) [PMID 29509190]; ESX1 (BIND) [PMID 15897875]; EYA1 (BioGRID) [PMID 28675297]; F2 (HPRD) [PMID 15174051]; F7 (HPRD) [PMID 15174051]; FAM169A (IntAct/BioGRID) [PMID 15174051]; FAM83C (IntAct/BioGRID/HPRD) [PMID 15174051]; FANCD2 (BioGRID) [PMID 31180492]; FBLN1 (IntAct/BioGRID) [PMID 21988832]; FBLN7 (BioGRID) [PMID 33961781]; FGA (IntAct/BioGRID/HPRD) [PMID 15174051, 25241761]; FGFR1 (IntAct) [PMID 33845483]; FHIP1A (IntAct) [PMID 34882091]; FN1 (IntAct/BioGRID/HPRD) [PMID 15174051].
APOA1 interacts with FNDC1 (BioGRID) [PMID 33961781]; FNDC5 (BioGRID) [PMID 33961781]; FOXO1 (BioGRID) [PMID 36964488]; GABBR1 (HPRD) [PMID 15174051]; GAL3ST1 (IntAct) [PMID 33845483]; GARIN5B (HPRD) [PMID 15174051]; GCN1 (HPRD) [PMID 15174051]; GDPD1 (IntAct/BioGRID) [PMID 26186194, 28514442, 33961781]; GFAP (HPRD) [PMID 15174051]; GGT1 (IntAct) [PMID 33845483]; GJA1 (BioGRID) [PMID 35391932]; GJC2 (HPRD) [PMID 15174051]; GNG8 (BioGRID) [PMID 33961781]; GOLGA5 (IntAct) [PMID 33845483]; GOLGA7 (IntAct) [PMID 33845483]; GOLGA8A (BioGRID) [PMID 33961781]; GOT1 (BioGRID) [PMID 33961781]; GOT1L1 (IntAct/BioGRID) [PMID 28514442, 33961781]; GPLD1 (BioGRID/HPRD) [PMID 11254757]; GRAP2 (HPRD) [PMID 15174051]; GSN (HPRD) [PMID 15174051]; GTF2B (BIND) [PMID 15897875]; H3-4 (BIND) [PMID 15494311]; HBA1 (IntAct/BioGRID) [PMID 15174051]; HBA2 (IntAct/BioGRID) [PMID 15174051].
APOA1 interacts with HBB (BioGRID) [PMID 24981860]; HDAC3 (BIND) [PMID 15494311, 15829968]; HMGCLL1 (BioGRID) [PMID 33961781]; HNF4A (BIND) [PMID 14988562]; HP (IntAct/BioGRID/HPRD) [PMID 15174051, 15533931, 19758344, 24981860]; HPR (HPRD) [PMID 10085035]; HPX (BioGRID/HPRD) [PMID 15174051, 24981860]; HSP90AA1 (BioGRID) [PMID 31273033]; HYPK (IntAct/BioGRID) [PMID 24981860]; IFI35 (BIND) [PMID 15380516]; IFNGR1 (IntAct) [PMID 33845483]; IGDCC4 (HPRD) [PMID 15174051]; IGHA1 (IntAct) [PMID 15174051]; IGHG1 (IntAct/HPRD) [PMID 15174051]; IGHM (IntAct/HPRD) [PMID 15174051]; IGKC (IntAct/HPRD) [PMID 15174051]; IGKV2D-40 (IntAct) [PMID 15174051]; IKBKB (BIND) [PMID 15494311]; ITGA2 (HPRD) [PMID 15174051]; ITGB5 (HPRD) [PMID 15174051]; ITIH1 (HPRD) [PMID 15174051]; ITLN2 (BioGRID) [PMID 33961781]; ITM2C (IntAct) [PMID 33845483]; JAK3 (BioGRID) [PMID 21988832]; JARID2 (HPRD) [PMID 15174051].
APOA1 interacts with JUN (BIND) [PMID 15546613, 15806162]; KAT5 (BIND) [PMID 15829968]; KAT6A (BioGRID) [PMID 36180891]; KCNMA1 (HPRD) [PMID 15174051]; KLF2 (BIND) [PMID 15735666]; KLHL28 (BioGRID) [PMID 33961781]; KLK10 (BioGRID) [PMID 33961781]; KLK3 (HPRD) [PMID 15174051]; KRT1 (IntAct/BioGRID/HPRD) [PMID 15174051]; KRT10 (HPRD) [PMID 15174051]; KRT13 (HPRD) [PMID 15174051]; KRT14 (HPRD) [PMID 15174051]; KRT16 (IntAct/BioGRID/HPRD) [PMID 15174051]; KRT5 (HPRD) [PMID 15174051]; KRT6A (HPRD) [PMID 15174051]; KRT6B (HPRD) [PMID 15174051]; KRT72 (HPRD) [PMID 15174051]; KRT9 (IntAct/BioGRID/HPRD) [PMID 15174051]; LAMP2 (IntAct) [PMID 32814053]; LAT (HPRD) [PMID 15174051]; LBP (BioGRID/HPRD) [PMID 8663389]; LCAT (IntAct/DIP/BioGRID/HPRD) [PMID 1587806, 1644835, 3104518, 4335615, 10026251, 10222237 and 2 more]; LCN1 (BioGRID) [PMID 24981860]; LDB3 (HPRD) [PMID 15174051]; LGALS3 (BioGRID) [PMID 33961781].
APOA1 interacts with LRBA (IntAct) [PMID 33845483]; LRRK2 (IntAct) [PMID 31046837]; MACF1 (IntAct/BioGRID/HPRD) [PMID 15174051]; MAP3K1 (BIND) [PMID 15829968]; MAP7D1 (IntAct/BioGRID/HPRD) [PMID 16169070]; MAPK6 (IntAct/BioGRID) [PMID 21900206, 28514442, 33961781]; MATN2 (BioGRID) [PMID 33961781]; MBD1 (BIND) [PMID 14633992]; MBD2 (BIND) [PMID 14633992]; MBD3 (BIND) [PMID 14633992]; MBNL1 (BioGRID) [PMID 33961781]; MECP2 (BIND) [PMID 14633992]; MED1 (BIND) [PMID 15989967]; MIA2 (HPRD) [PMID 15174051]; MIS12 (IntAct/BioGRID) [PMID 20360068]; MOCOS (IntAct/BioGRID/HPRD) [PMID 15174051]; MYC (BIND) [PMID 15856024]; MYCN (BIND) [PMID 15660126]; MYL4 (HPRD) [PMID 15174051]; MYRF (IntAct) [PMID 33845483]; NAPA (IntAct) [PMID 33845483]; NAXE (BioGRID/HPRD) [PMID 11991719]; NCOA3 (BIND/HPRD) [PMID 15174051, 15808510]; NCOR1 (BIND) [PMID 15829968]; NCOR2 (BIND) [PMID 15494311].
APOA1 interacts with NDRG1 (BioGRID) [PMID 15922294]; NFKB1 (BIND) [PMID 15494311, 15829968]; NLRC4 (HPRD) [PMID 15174051]; NLRP1 (IntAct/BioGRID/HPRD) [PMID 15174051]; NOTCH3 (IntAct) [PMID 33845483]; NPHS1 (HPRD) [PMID 15174051]; NR3C1 (BioGRID) [PMID 35124280]; NSD2 (IntAct/BioGRID) [PMID 24981860]; OBSL1 (HPRD) [PMID 15174051]; OR13C3 (BioGRID) [PMID 33961781]; OR2T6 (HPRD) [PMID 15174051]; OR3A2 (HPRD) [PMID 15174051]; OR5H6 (HPRD) [PMID 15174051]; OR8D2 (HPRD) [PMID 15174051]; ORC2 (BIND) [PMID 15910003]; ORM1 (BioGRID) [PMID 24981860]; OSMR (IntAct) [PMID 33845483]; P2RX6 (BioGRID) [PMID 33961781]; PALB2 (HPRD) [PMID 15174051]; PAPPA (HPRD) [PMID 15174051]; PCDH1 (HPRD) [PMID 15174051]; PCED1B (HPRD) [PMID 15174051]; PCM1 (BioGRID) [PMID 35384245]; PCMT1 (IntAct/HPRD) [PMID 16169070]; PDE1A (BioGRID/HPRD) [PMID 11991719].
APOA1 interacts with PDE4B (IntAct/BioGRID/HPRD) [PMID 15174051]; PDE6D (BioGRID) [PMID 33961781]; PDZRN4 (HPRD) [PMID 15174051]; PEG3 (HPRD) [PMID 15174051]; PF4V1 (HPRD) [PMID 15174051]; PHF11 (BioGRID) [PMID 33961781]; PIAS2 (BIND) [PMID 15580267]; PIK3CA (IntAct/BioGRID) [PMID 34591612]; PLA2G4F (HPRD) [PMID 15174051]; PLAG1 (HPRD) [PMID 15174051]; PLP2 (IntAct) [PMID 33845483]; PLTP (BioGRID/HPRD) [PMID 9469594, 11854286]; POLR1H (IntAct/BioGRID) [PMID 21988832]; POLR2A (BIND) [PMID 15565158, 15808510, 15829968, 15899964]; POLR3G (HPRD) [PMID 15174051]; PON1 (HPRD) [PMID 16128586]; POU6F2 (HPRD) [PMID 15174051]; PPBP (HPRD) [PMID 15174051]; PPP2R2B (BioGRID) [PMID 33961781]; PRG4 (HPRD) [PMID 15174051]; PRR4 (BioGRID) [PMID 24981860]; PRRC1 (IntAct) [PMID 33845483]; PRSS3 (HPRD) [PMID 15174051]; PSMD10 (BioGRID) [PMID 15174051]; PTPN5 (IntAct/BioGRID/HPRD) [PMID 15174051].
APOA1 interacts with PTPRD (BioGRID) [PMID 15174051]; PTPRF (IntAct) [PMID 33845483]; PTPRJ (IntAct) [PMID 33845483]; QDPR (IntAct/BioGRID/HPRD) [PMID 15174051]; QTRT2 (HPRD) [PMID 15174051]; RAB7A (IntAct) [PMID 33845483]; RABEPK (HPRD) [PMID 15174051]; RAF1 (BioGRID) [PMID 36244648]; RANBP2 (HPRD) [PMID 15174051]; RANBP3 (HPRD) [PMID 15174051]; RANBP9 (BioGRID) [PMID 35833506]; RB1 (BIND) [PMID 15716956]; RBL2 (BIND) [PMID 15525513]; RELA (BIND) [PMID 15494311, 15652748, 15660126]; RESF1 (HPRD) [PMID 15174051]; RET (IntAct/BioGRID) [PMID 35384245]; RLF (HPRD) [PMID 15174051]; RNF149 (IntAct) [PMID 33845483]; RNF19A (IntAct) [PMID 33845483]; ROBO3 (IntAct/BioGRID) [PMID 15174051]; RRP1B (IntAct/BioGRID) [PMID 15174051]; RUNX1 (HPRD) [PMID 15174051]; RUVBL1 (BIND) [PMID 15829968]; RUVBL2 (BIND) [PMID 15829968]; RYR1 (HPRD) [PMID 15174051].
APOA1 interacts with RYR2 (HPRD) [PMID 15174051]; SAA2 (BioGRID) [PMID 11991719]; SACS (HPRD) [PMID 15174051]; SAFB2 (IntAct/BioGRID/HPRD) [PMID 15174051]; SARAF (BioGRID) [PMID 33961781]; SAYSD1 (IntAct) [PMID 33845483]; SCAF1 (HPRD) [PMID 15174051]; SCAMP2 (IntAct) [PMID 33845483]; SCARB1 (IntAct/BioGRID/HPRD) [PMID 1076467, 10764676, 33845483]; SCGB1D1 (BioGRID) [PMID 33961781]; SCN5A (HPRD) [PMID 15174051]; SEC61B (HPRD) [PMID 15174051]; SEMA6C (HPRD) [PMID 15174051]; SERPINA1 (BioGRID) [PMID 24981860]; SERPINB13 (BIND) [PMID 15829968]; SERPIND1 (HPRD) [PMID 15174051]; SERPING1 (HPRD) [PMID 15174051]; SERTAD3 (IntAct/BioGRID/HPRD) [PMID 15174051]; SETX (IntAct/BioGRID/HPRD) [PMID 15174051]; SFXN4 (BioGRID) [PMID 33961781]; SGCE (IntAct) [PMID 33845483]; SGO2 (HPRD) [PMID 15174051]; SH3BP5 (HPRD) [PMID 15174051]; SH3GLB1 (IntAct) [PMID 32814053]; SLA2 (HPRD) [PMID 15174051].
APOA1 interacts with SLC12A6 (IntAct) [PMID 33845483]; SLC12A7 (IntAct) [PMID 33845483]; SLC1A5 (HPRD) [PMID 15174051]; SLC25A13 (HPRD) [PMID 15174051]; SLC4A10 (IntAct) [PMID 33845483]; SLC9A8 (HPRD) [PMID 15174051]; SMPDL3A (IntAct/BioGRID) [PMID 15174051]; SNCA (IntAct/BioGRID) [PMID 28887769, 31270237]; SNX17 (IntAct) [PMID 33845483]; SNX27 (IntAct/BioGRID) [PMID 28514442, 33961781]; SORBS3 (HPRD) [PMID 15174051]; SOX2 (BioGRID) [PMID 34732716]; SP1 (BIND) [PMID 11988536]; SPAST (HPRD) [PMID 15174051]; SPATA31A7 (HPRD) [PMID 15174051]; SPEF2 (IntAct/BioGRID) [PMID 15174051]; SPP1 (BioGRID) [PMID 21988832]; SRF (BIND) [PMID 15806162]; ST13 (HPRD) [PMID 15174051]; ST6GALNAC6 (BioGRID) [PMID 33961781]; STATH (BioGRID) [PMID 24981860]; STUB1 (IntAct) [PMID 33845483]; STX10 (IntAct) [PMID 33845483]; STX12 (IntAct) [PMID 33845483]; STX17 (BioGRID) [PMID 33961781].
APOA1 interacts with STX4 (IntAct) [PMID 34706264]; TAB2 (BIND) [PMID 15829968]; TAF1 (BIND) [PMID 15899964, 15988478]; TET2 (BioGRID) [PMID 29735542]; TEX101 (IntAct/BioGRID) [PMID 30097533]; TF (IntAct/BioGRID/HPRD) [PMID 15174051, 24981860]; TFG (IntAct) [PMID 33060197]; TGOLN2 (IntAct) [PMID 33845483]; THRAP3 (HPRD) [PMID 15174051]; TIAM1 (HPRD) [PMID 15174051]; TLN2 (HPRD) [PMID 15174051]; TMEM115 (HPRD) [PMID 15174051]; TMEM43 (IntAct/BioGRID) [PMID 28514442]; TMF1 (IntAct) [PMID 33845483]; TNFRSF10A (IntAct) [PMID 33845483]; TNFRSF10C (IntAct/BioGRID/HPRD) [PMID 16169070]; TNFRSF1A (IntAct) [PMID 33845483]; TNFSF9 (IntAct) [PMID 33845483]; TNS3 (IntAct/BioGRID/HPRD) [PMID 15174051]; TOMM20 (IntAct/BioGRID/HPRD) [PMID 16169070]; TRAF3 (IntAct) [PMID 33422265]; TRAPPC11 (HPRD) [PMID 15174051]; TREH (HPRD) [PMID 15174051]; TREM2 (BioGRID) [PMID 27477018]; TRIM15 (BioGRID) [PMID 34311082].
APOA1 interacts with TRIM37 (BioGRID) [PMID 33194618]; TRIM6 (BioGRID) [PMID 31992359]; TSC22D1 (HPRD) [PMID 15174051]; TSSK2 (IntAct/BioGRID) [PMID 32707033]; TTN (HPRD) [PMID 15174051]; TTPAL (HPRD) [PMID 15174051]; TTR (IntAct/BioGRID/HPRD) [PMID 10627502, 15174051]; TXNDC2 (IntAct/BioGRID/HPRD) [PMID 15174051]; U2AF2 (BioGRID) [PMID 26641092]; UBE2D1 (BIND) [PMID 15494311]; UBE2U (BioGRID) [PMID 33961781]; UCHL5 (BioGRID) [PMID 21800051]; UPF1 (HPRD) [PMID 15174051]; UPF3A (IntAct/BioGRID) [PMID 28514442, 33961781]; USP15 (BioGRID) [PMID 31952546]; VCAM1 (IntAct/BioGRID) [PMID 28514442]; VCP (BioGRID) [PMID 19164805]; VKORC1 (BioGRID) [PMID 21103663]; VPS39 (IntAct) [PMID 34706264]; XRCC5 (BIND) [PMID 15910003]; YWHAE (BIND) [PMID 15494311]; ZBTB17 (BIND) [PMID 15856024]; ZBTB33 (BIND/HPRD) [PMID 15174051, 15543138]; ZNF232 (HPRD) [PMID 15174051]; ZNF292 (HPRD) [PMID 15174051].
APOA1 interacts with ZNF558 (IntAct/BioGRID) [PMID 26186194, 28514442, 33961781].
APOA1 is in a complex with APOL1 (CORUM) [PMID 26586272]; C3 (CORUM) [PMID 26586272]; FN1 (CORUM) [PMID 26586272]; HPR (CORUM) [PMID 26586272]; IGHM (CORUM) [PMID 26586272].